# itraconazole

Organism: Homo sapiens
Source: DSigDB
Evidence: approved drug, PubChem bioassay activity

Targets (10):
- CXCR1 (C-X-C motif chemokine receptor 1): IC50 0.1 uM; IC50 5.0 uM; IC50 20.8 uM
- ESR1 (estrogen receptor 1): ER Potency (uM) 3.34915 uM; Potency 13.3332 uM
- AVPR2 (arginine vasopressin receptor 2): IC50 0.8 uM; IC50 6.0 uM; IC50 11.9 uM
- KDR (kinase insert domain receptor)
- CCR4 (C-C motif chemokine receptor 4): IC50 0.2 uM; IC50 0.5 uM; IC50 7.2 uM; IC50 11.4 uM
- CYP3A4 (cytochrome P450 family 3 subfamily A member 4): IC50 0.9 uM
- NFE2L2 (NFE2 like bZIP transcription factor 2): Ratio Potency (uM) 2.81774 uM
- FYN (FYN proto-oncogene, Src family tyrosine kinase): IC50 3.89 uM
- CYP51A1 (cytochrome P450 family 51 subfamily A member 1): IC50 3.6 uM
- NR1H4 (nuclear receptor subfamily 1 group H member 4): Potency 8.412 uM
